# Anisakiasis

Organism: Homo sapiens
Source: Enrichr library Rare Diseases AutoRIF Gene Lists
Set type: genes associated with a disease
Resource: https://amp.pharm.mssm.edu/geneshot/

Genes (60):
- AIP (AHR interacting HSP90 co-chaperone)
- ALK (ALK receptor tyrosine kinase)
- ANG (angiogenin)
- APC (APC regulator of Wnt signaling pathway)
- ARC (activity regulated cytoskeleton associated protein)
- AVIL (advillin)
- BID (BH3 interacting domain death agonist)
- BIK (BCL2 interacting killer)
- C3 (complement C3)
- CA2 (carbonic anhydrase 2)
- CASP3 (caspase 3)
- CASP9 (caspase 9)
- CCK (cholecystokinin)
- CCL11 (C-C motif chemokine ligand 11)
- CCL17 (C-C motif chemokine ligand 17)
- CD19 (CD19 molecule)
- CD28 (CD28 molecule)
- CD4 (CD4 molecule)
- CD63 (CD63 molecule)
- CEACAM5 (CEA cell adhesion molecule 5)
- CRP (C-reactive protein)
- CTSG (cathepsin G)
- CXCL1 (C-X-C motif chemokine ligand 1)
- DAO (D-amino acid oxidase)
- FOS (Fos proto-oncogene, AP-1 transcription factor subunit)
- FRY (FRY microtubule binding protein)
- GAA (alpha glucosidase)
- GALT (galactose-1-phosphate uridylyltransferase)
- GDA (guanine deaminase)
- GRP (gastrin releasing peptide)
- HLA-B (major histocompatibility complex, class I, B)
- HLA-DQA1 (major histocompatibility complex, class II, DQ alpha 1)
- HLA-DQB1 (major histocompatibility complex, class II, DQ beta 1)
- HLA-DRA (major histocompatibility complex, class II, DR alpha)
- HLA-DRB1 (major histocompatibility complex, class II, DR beta 1)
- HP (haptoglobin)
- IDE (insulin degrading enzyme)
- IL13 (interleukin 13)
- IL17C (interleukin 17C)
- IL4 (interleukin 4)
- ITCH (itchy E3 ubiquitin protein ligase)
- KIN (Kin17 DNA and RNA binding protein)
- KIT (KIT proto-oncogene, receptor tyrosine kinase)
- MARCO (macrophage receptor with collagenous structure)
- MARS1 (methionyl-tRNA synthetase 1)
- NMS (neuromedin S)
- NOS2 (nitric oxide synthase 2)
- NPY (neuropeptide Y)
- OTC (ornithine transcarbamylase)
- PALM (paralemmin)
- POLE (DNA polymerase epsilon, catalytic subunit)
- PREP (prolyl endopeptidase)
- PTGS2 (prostaglandin-endoperoxide synthase 2)
- REN (renin)
- RHO (rhodopsin)
- TES (testin LIM domain protein)
- TNF (tumor necrosis factor)
- TNN (tenascin N)
- TPM3 (tropomyosin 3)
- VIP (vasoactive intestinal peptide)
